TCP9 (AT2G45680)
Arabidopsis thaliana, AGRIS AtRegNet

DAP-seq targets, PMID 27203113 (317):
AT5G45210, RHD3, CESA5, RHA2B, AHL22, RLT2, AT5G37570, AT1G07870, ABCB23, AT2G44830, AT3G41345, AT5G28667, BZIP34, AT3G43740, AT4G35880, LBD18, BBX16, AT2G47370, CESA6, MIPS1, AT2G13180, AT3G44420, AT3G41768, AT5G28410, AT5G62570,
AT4G07380, AT1G34230, AT3G14410, AT5G57610, AT1G66290, AT3G33069, AT2G42150, BIM1, AT2G13720, AT5G26590, AT1G43940, AGL6, HY5, AT5G10990, AT5G06590, AT4G38900, UBC16, RLM3, IAMT1, IAA10, AT5G28660, AT2G06680, AT5G62890, ZFN2, AT2G12640,
ARI11, BON1, WRKY47, AT1G51840, AT1G20875, AT1G43980, AT3G32970, AT5G10340, AT3G42240, AT3G44370, CXIP2, AT1G05835, AT2G07780, PRXCA, AT4G34975, POM1, PLA2-ALPHA, AT4G20180, AT1G02391, GBF3, UPL4, AT5G33421, AT2G01008, AT5G32345, AT2G06390,
MAP65-2, AT5G37125, AT1G11265, AT2G06125, GTE7, ILR2, CSY3, DAN1, BBX28, NAC2, FBA5, NPSN11, AT5G11230, AT3G41979, AT1G12490, AT3G29830, AT4G21213, AT3G30320, AT1G20070, AT1G02660, BZIP61, ATHM3, AT1G71360, PIL1, LCR5,
CRN, AT1G43624, CYP79B3, AT5G29550, AT2G46550, AT1G64500, AT5G33300, AT5G20880, ACP4, AT3G33080, AT3G31367, AT3G42540, AT5G31804, AT5G14790, AT4G08370, AT4G37950, AT3G15870, AT5G35336, AT5G49746, AT2G20380, AT2G08986, AT1G24256, AT3G43153, AT3G42794, BGAL10,
AT5G34431, LUL4, Iqd4, RAV1, AT5G09876, AT5G31821, AT5G40050, AT4G06700, AT5G45650, AT5G18590, AT1G43005, GGH1, NAC044, RGA1, AT3G44380, MRLK, AT5G35602, AT3G46430, AT5G21940, AT3G12710, MIR862, AT3G33106, AT3G43260, STO, AT1G21400,
UGT72E2, CCA1, GTE2, UBC25, AT4G03860, AT1G61640, AT2G45230, HAM4, TIC, AT5G29560, AT4G20930, PME3, AT3G30582, REV, UGT76D1, AT4G07515, AT1G64142, ESC, AT5G13548, DIN10, F8H, AT2G43230, ACL5, AT1G35614, AT1G80440,
AT5G38300, SSP4, UFO, GID1B, AT2G15500, AT1G80130, AT3G43528, EPC1, AT4G06474, AT4G06702, AT3G15602, AT5G37250, AT5G66770, AT3G32975, UMAMIT10, AT3G42316, SBE2.2, AT1G37170, HSFA3, AT3G41762, DMS11, AT5G32053, AT5G40860, AT2G07791, AT5G24155,
AT5G49120, UBP26, AT2G38255, AT4G35750, AT2G33280, AT1G01320, SPL12, AT1G60150, cpHsc70-1, AT2G41231, TPS11, ERL1, Tic62, IQD1, GA3OX4, RPK1, TPPH, BON2, RBL14, CES, BT5, AT3G42047, AT2G02690, AT3G33084, AT2G01990,
AT1G33010, BOP1, INT4, AT4G08056, AT1G64140, AT4G33180, AT3G33076, AT3G33103, WIP3, AT5G48220, AT4G08078, AT3G29630, AT3G33058, AT2G07806, iqd2, AT1G62290, AT1G33910, BES1, AT4G06477, AT3G06770, AT5G62960, LBD41, AT4G07820, AT2G04041, AT5G47060,
AT5G34412, AT5G32410, AT5G14230, IDD5, AT3G44010, AT2G01023, AT1G28280, AT5G21280, AT2G11610, AT5G19095, AT3G43402, BGAL1, MYB120, AT5G43405, AT5G34358, AT5G56240, BIP1, CRK, AT3G15220, AT5G27920, AT5G20430, AT1G71110, CHX12, BBX9, AT1G09390,
RABA4C, AT2G25520, HA2, AT4G23490, AT3G27040, AT3G43863, GLR5, NAGS2, OASA2, AT3G42716, AT1G10880, AGL21, AT2G06590, VLN1, AT4G04460, AT4G28240, KIPK, AT5G28765, AT3G41761, DREB1A, PUB9, AT4G10010, AT1G38185, AT2G06600, AT4G39780,
AT5G08139, AT4G05591, UBQ10, AT3G29791, COR314-TM2, AT1G63640, AT2G44660, AT4G26555, AT3G46540, AT1G06002, CKX5, AT5G24810, AT3G33100, AT1G37669, CIP1, AT3G04000, AT5G17350
